# TERODILINE

Organism: Homo sapiens
Source: Probes & Drugs

Targets (38):
- CACNG5 (calcium voltage-gated channel auxiliary subunit gamma 5): blocker; drug target
- CACNG7 (calcium voltage-gated channel auxiliary subunit gamma 7): blocker; drug target
- CACNA1D (calcium voltage-gated channel subunit alpha1 D): cellular pActivity 5.32
- SLC6A3 (solute carrier family 6 member 3): biochemical pActivity 4.7
- SCN5A (sodium voltage-gated channel alpha subunit 5): cellular pActivity 5.06
- CACNA2D1 (calcium voltage-gated channel auxiliary subunit alpha2delta 1): blocker; drug target
- CHRM5 (cholinergic receptor muscarinic 5): antagonist; drug target
- CHRM2 (cholinergic receptor muscarinic 2): cellular pActivity 5.51
- CHRM3 (cholinergic receptor muscarinic 3): biochemical pActivity 5.96
- CACNG2 (calcium voltage-gated channel auxiliary subunit gamma 2): blocker; drug target
- CACNB1 (calcium voltage-gated channel auxiliary subunit beta 1): blocker; drug target
- CACNA2D3 (calcium voltage-gated channel auxiliary subunit alpha2delta 3): blocker; drug target
- CACNA1I (calcium voltage-gated channel subunit alpha1 I): blocker; drug target
- CACNA1H (calcium voltage-gated channel subunit alpha1 H): blocker; drug target
- CACNA1A (calcium voltage-gated channel subunit alpha1 A): blocker; drug target
- HRH1 (histamine receptor H1): biochemical pActivity 6.12
- CACNA1E (calcium voltage-gated channel subunit alpha1 E): blocker; drug target
- CACNB4 (calcium voltage-gated channel auxiliary subunit beta 4): blocker; drug target
- CHRM4 (cholinergic receptor muscarinic 4): antagonist; drug target
- CACNG6 (calcium voltage-gated channel auxiliary subunit gamma 6): blocker; drug target
- CACNA1F (calcium voltage-gated channel subunit alpha1 F): cellular pActivity 5.32
- CACNG3 (calcium voltage-gated channel auxiliary subunit gamma 3): blocker; drug target
- CACNB3 (calcium voltage-gated channel auxiliary subunit beta 3): blocker; drug target
- CACNA1G (calcium voltage-gated channel subunit alpha1 G): blocker; drug target
- CACNA1C (calcium voltage-gated channel subunit alpha1 C): cellular pActivity 5.32
- CACNG8 (calcium voltage-gated channel auxiliary subunit gamma 8): blocker; drug target
- CACNG4 (calcium voltage-gated channel auxiliary subunit gamma 4): blocker; drug target
- ADRA1A (adrenoceptor alpha 1A): cellular pActivity 4.92
- CHRM1 (cholinergic receptor muscarinic 1): biochemical pActivity 5.85
- CACNA1B (calcium voltage-gated channel subunit alpha1 B): blocker; drug target
- CACNA2D2 (calcium voltage-gated channel auxiliary subunit alpha2delta 2): blocker; drug target
- ADRA2B (adrenoceptor alpha 2B): biochemical pActivity 4.8
- CACNA2D4 (calcium voltage-gated channel auxiliary subunit alpha2delta 4): blocker; drug target
- KCNH2 (potassium voltage-gated channel subfamily H member 2): biochemical pActivity 6.21
- CACNA1S (calcium voltage-gated channel subunit alpha1 S): cellular pActivity 5.32
- CACNG1 (calcium voltage-gated channel auxiliary subunit gamma 1): blocker; drug target
- OPRK1 (opioid receptor kappa 1): biochemical pActivity 5.08
- CACNB2 (calcium voltage-gated channel auxiliary subunit beta 2): blocker; drug target
